structural constituent of eye lens (GO:0005212)
Rattus norvegicus, miEAA, GO Annotations indirect mature

microRNAs (13):
- rno-miR-378a-5p
- rno-let-7b-5p
- rno-miR-185-5p
- rno-let-7d-3p
- rno-let-7a-5p
- rno-miR-92a-3p
- rno-let-7c-5p
- rno-let-7i-5p
- rno-miR-320-3p
- rno-miR-382-5p
- rno-miR-138-5p
- rno-miR-129-5p
- rno-miR-223-3p
